# 1-NAPHTHYLPIPERAZINE

Organism: Homo sapiens
Source: DGIdb

Targets (7):
- HTR1B (5-hydroxytryptamine receptor 1B): agonist; GuideToPharmacology
- HTR2B (5-hydroxytryptamine receptor 2B): inhibitor; GuideToPharmacology
- HTR1F (5-hydroxytryptamine receptor 1F): inhibitor; GuideToPharmacology
- HTR1E (5-hydroxytryptamine receptor 1E): inhibitor; GuideToPharmacology
- HTR7 (5-hydroxytryptamine receptor 7): agonist; GuideToPharmacology
- HTR1D (5-hydroxytryptamine receptor 1D): agonist; GuideToPharmacology
- HTR1A (5-hydroxytryptamine receptor 1A): agonist; GuideToPharmacology
